Organism: Schizosaccharomyces pombe
Source: Gene Ontology annotations
Aspect: biological process
Evidence codes: IBA biological aspect of ancestor; IDA direct assay; IEA electronic annotation; IMP mutant phenotype

Genes annotated directly (2):
- pcs2: involved in, IMP PMID:10368185; IDA PMID:10369673; IMP PMID:10369673; IMP (happens during cellular response to cadmium ion) PMID:19001374; 2 more
- gsa1 (glutathione synthetase large and small subunit Gsa1): involved in, IMP PMID:10219997

GO term: phytochelatin biosynthetic process
The chemical reactions and pathways resulting in the formation of phytochelatins, any of a group of peptides that bind metals (Cd, Zn, Cu, Pb, Hg) in thiolate coordination complexes. The structure is of the type (gamma-glutamyl-cysteinyl)n-glycine, where n is 2 to 11.
Identifier: GO:0046938
Synonyms: phytochelatin anabolism; phytochelatin biosynthesis; phytochelatin formation; phytochelatin synthesis
Parent terms: is a biosynthetic process; is a phytochelatin metabolic process
